AC092675.4
Homo sapiens, miEAA, NPInter mature

microRNAs (5):
- hsa-miR-4306
- hsa-miR-4644
- hsa-miR-219a-5p
- hsa-miR-431-5p
- hsa-miR-185-3p
